Organism: Gallus gallus
Source: Gene Ontology annotations
Aspect: biological process
Evidence codes: IBA biological aspect of ancestor

Genes annotated directly (3):
- DNM1 (dynamin 1): involved in, IBA
- DNM3 (dynamin 3): involved in, IBA
- MX1 (MX dynamin like GTPase 1): involved in, IBA

GO term: synaptic vesicle budding from presynaptic endocytic zone membrane
Evagination of the presynaptic membrane, resulting in the formation of a new synaptic vesicle.
Identifier: GO:0016185
Synonyms: synaptic vesicle budding from pre-synaptic membrane; synaptic vesicle budding involved in synaptic vesicle endocytosis
Parent terms: is a synaptic vesicle budding; part of synaptic vesicle endocytosis
